Compound: SGC-STK17B-1
Species: Homo sapiens
Database: Probes & Drugs

Targets (6):
- AURKB (aurora kinase B): biochemical pActivity 6.0
- CAMKK1 (calcium/calmodulin dependent protein kinase kinase 1): biochemical pActivity 6.3
- CAMKK2 (calcium/calmodulin dependent protein kinase kinase 2): biochemical pActivity 6.65
- PIM2 (Pim-2 proto-oncogene, serine/threonine kinase): biochemical pActivity 5.82
- STK17A (serine/threonine kinase 17a): biochemical pActivity 5.85
- STK17B (serine/threonine kinase 17b): inhibitor; biochemical pActivity 7.47; cellular pActivity 6.72
